HOXC12 (Homo sapiens): relations recorded in MSigDB transcription factor motif sets

HOXC12 has its expression controlled by AR; CDC5L; CDX2; FOXC1; FOXF2; FOXJ1; FOXJ2; GATA1; HOXA9; LHX3; MECOM; MEIS1; MYC; MYOD1; NR3C1; PAX2; POU3F1; REPIN1; TAL1; TCF12; TCF3; TFAP4; VSX1; ZBTB18.